Eid1
Mus musculus, miEAA, miRTarBase mature

microRNAs (5):
mmu-miR-3057-3p mmu-miR-335-3p mmu-miR-3472 mmu-miR-665-3p mmu-miR-687
